# involuntary skeletal muscle contraction

Organism: Homo sapiens
Source: Harmonizome dataset GO Biological Process Annotations 2023
Set type: biological process
Association: gene-biological process associations from curated gene annotations
Measurement: association by literature curation

A process in which force is generated within involuntary skeletal muscle tissue, resulting in a change in muscle geometry. Force generation involves a chemo-mechanical energy conversion step that is carried out by the actin/myosin complex activity, which generates force through ATP hydrolysis. Involuntary skeletal muscle is skeletal muscle that is not under conscious control. (Gene Ontology, GO_0003011)

Genes (1):
- GAA (alpha glucosidase)

Link: http://amigo.geneontology.org/amigo/term/GO_0003011
